Gene set: G protein-coupled serotonin receptor activity
Species: Homo sapiens
Database: Harmonizome dataset GO Molecular Function Annotations 2023
Description: Combining with the biogenic amine serotonin and transmitting the signal across the membrane by activating an associated G-protein. Serotonin (5-hydroxytryptamine) is a neurotransmitter and hormone found in vertebrates and invertebrates. (Gene Ontology, GO_0004993)
Link: http://amigo.geneontology.org/amigo/term/GO:0004993
Set type: molecular function
Association: gene-molecular function associations from curated gene annotations
Measurement: association by literature curation

Genes (22):
HTR2C, HTR6, HTR4, HTR7, HTR1D, CHRM2, DHX8, HTR2B, HTR5A, HRH4, DRD4, CHRM5, HTR1B, HRH3, CHRM4, HTR1E, CHRM1, HRH2, HTR2A, HTR1F, HTR1A, CHRM3
